# BL4547 (HMG20B)

Organism: Homo sapiens
Source: Harmonizome dataset NURSA Protein Complexes
Set type: protein complex
Association: protein-protein complex associations by identification of protein in complex recovered using IP-MS
Measurement: protein complex by immuno-precipitation followed by mass spectrometry

Genes (146):
- ACTG1 (actin gamma 1)
- ACTL6A (actin like 6A)
- ACTN4 (actinin alpha 4)
- ALYREF (Aly/REF export factor)
- ANKHD1-EIF4EBP3 (ANKHD1-EIF4EBP3 readthrough)
- ANXA2 (annexin A2)
- ARHGEF2 (Rho/Rac guanine nucleotide exchange factor 2)
- ARID2 (AT-rich interaction domain 2)
- ASNS (asparagine synthetase (glutamine-hydrolyzing))
- BAG2 (BAG cochaperone 2)
- BBX (BBX high mobility group box domain containing)
- CASP3 (caspase 3)
- CCT4 (chaperonin containing TCP1 subunit 4)
- CHTOP (chromatin target of PRMT1)
- CLASP1 (cytoplasmic linker associated protein 1)
- CLUH (CLUH binding protein of NUMT mRNA)
- DDB1 (damage specific DNA binding protein 1)
- DDX17 (DEAD-box helicase 17)
- DDX21 (DExD-box helicase 21)
- DDX3X (DEAD-box helicase 3 X-linked)
- DDX5 (DEAD-box helicase 5)
- DLAT (dihydrolipoamide S-acetyltransferase)
- DLD (dihydrolipoamide dehydrogenase)
- DLST (dihydrolipoamide S-succinyltransferase)
- DMAP1 (DNA methyltransferase 1 associated protein 1)
- DNTTIP1 (deoxynucleotidyltransferase terminal interacting protein 1)
- EBNA1BP2 (EBNA1 binding protein 2)
- EDC4 (enhancer of mRNA decapping 4)
- EEF1A1 (eukaryotic translation elongation factor 1 alpha 1)
- EEF1D (eukaryotic translation elongation factor 1 delta)
- EEF1G (eukaryotic translation elongation factor 1 gamma)
- EPRS1 (glutamyl-prolyl-tRNA synthetase 1)
- FHL3 (four and a half LIM domains 3)
- FIP1L1 (factor interacting with PAPOLA and CPSF1)
- GATAD2A (GATA zinc finger domain containing 2A)
- GATAD2B (GATA zinc finger domain containing 2B)
- GIT1 (GIT ArfGAP 1)
- GTF2I (general transcription factor IIi)
- GTF3C2 (general transcription factor IIIC subunit 2)
- H2AC25 (H2A clustered histone 25)
- H4C4 (H4 clustered histone 4)
- HCFC1 (host cell factor C1)
- HDAC2 (histone deacetylase 2)
- HLTF (helicase like transcription factor)
- HMG20A (high mobility group 20A)
- HMG20B (high mobility group 20B)
- HNRNPA1 (heterogeneous nuclear ribonucleoprotein A1)
- HNRNPA2B1 (heterogeneous nuclear ribonucleoprotein A2/B1)
- HNRNPAB (heterogeneous nuclear ribonucleoprotein A/B)
- HNRNPD (heterogeneous nuclear ribonucleoprotein D)
- HNRNPH3 (heterogeneous nuclear ribonucleoprotein H3)
- HNRNPK (heterogeneous nuclear ribonucleoprotein K)
- HNRNPM (heterogeneous nuclear ribonucleoprotein M)
- HNRNPR (heterogeneous nuclear ribonucleoprotein R)
- HNRNPU (heterogeneous nuclear ribonucleoprotein U)
- HRNR (hornerin)
- HSP90AA1 (heat shock protein 90 alpha family class A member 1)
- HSPA1B (heat shock protein family A (Hsp70) member 1B)
- HSPA1L (heat shock protein family A (Hsp70) member 1 like)
- HSPA5 (heat shock protein family A (Hsp70) member 5)
- HSPA8 (heat shock protein family A (Hsp70) member 8)
- HSPA9 (heat shock protein family A (Hsp70) member 9)
- HSPB1 (heat shock protein family B (small) member 1)
- IARS1 (isoleucyl-tRNA synthetase 1)
- ILF3 (interleukin enhancer binding factor 3)
- KARS1 (lysyl-tRNA synthetase 1)
- KDM1A (lysine demethylase 1A)
- KGD4 (alpha-ketoglutarate dehydrogenase subunit 4)
- KPNB1 (karyopherin subunit beta 1)
- LARS1 (leucyl-tRNA synthetase 1)
- LIG3 (DNA ligase 3)
- LMNA (lamin A/C)
- LUC7L3 (LUC7 like 3 pre-mRNA splicing factor)
- MAGED2 (MAGE family member D2)
- MATR3 (matrin 3)
- MTA2 (metastasis associated 1 family member 2)
- NPM1 (nucleophosmin 1)
- NUCLEOLIN (nucleolin multifunctional protein)
- NUMA1 (nuclear mitotic apparatus protein 1)
- NUP107 (nucleoporin 107)
- OGDH (oxoglutarate dehydrogenase)
- PCBP2 (poly(rC) binding protein 2)
- PCMTD1 (protein-L-isoaspartate (D-aspartate) O-methyltransferase domain containing 1)
- PCMTD2 (protein-L-isoaspartate (D-aspartate) O-methyltransferase domain containing 2)
- PDHA1 (pyruvate dehydrogenase E1 subunit alpha 1)
- PDHA2 (pyruvate dehydrogenase E1 subunit alpha 2)
- PDHB (pyruvate dehydrogenase E1 subunit beta)
- PDHX (pyruvate dehydrogenase complex component X)
- PLOD3 (procollagen-lysine,2-oxoglutarate 5-dioxygenase 3)
- PML (PML nuclear body scaffold)
- POLR1C (RNA polymerase I and III subunit C)
- PRPF19 (pre-mRNA processing factor 19)
- RACGAP1 (Rac GTPase activating protein 1)
- RANGAP1 (Ran GTPase activating protein 1)
- RBBP7 (RB binding protein 7, chromatin remodeling factor)
- RBM39 (RNA binding motif protein 39)
- RBMXL1 (RBMX like 1)
- RCOR1 (REST corepressor 1)
- RFC1 (replication factor C subunit 1)
- RFC4 (replication factor C subunit 4)
- RFC5 (replication factor C subunit 5)
- RIF1 (replication timing regulatory factor 1)
- RILPL1 (Rab interacting lysosomal protein like 1)
- RPL11 (ribosomal protein L11)
- RPL12 (ribosomal protein L12)
- RPL18 (ribosomal protein L18)
- RPL29 (ribosomal protein L29)
- RPL4 (ribosomal protein L4)
- RPL5 (ribosomal protein L5)
- RPL7 (ribosomal protein L7)
- RPL7A (ribosomal protein L7a)
- RPLP0 (ribosomal protein lateral stalk subunit P0)
- RPLP2 (ribosomal protein lateral stalk subunit P2)
- RPS18 (ribosomal protein S18)
- RPS27A (ribosomal protein S27a)
- RPS3 (ribosomal protein S3)
- RUVBL1 (RuvB like AAA ATPase 1)
- RUVBL2 (RuvB like AAA ATPase 2)
- SART1 (spliceosome associated factor 1, recruiter of U4/U6.U5 tri-snRNP)
- SF3B1 (splicing factor 3b subunit 1)
- SF3B2 (splicing factor 3b subunit 2)
- SF3B3 (splicing factor 3b subunit 3)
- SMARCA5 (SNF2 related chromatin remodeling ATPase 5)
- SMARCC2 (SWI/SNF related BAF chromatin remodeling complex subunit C2)
- SNRPD3 (small nuclear ribonucleoprotein D3 polypeptide)
- SQSTM1 (sequestosome 1)
- TASOR (transcription activation suppressor)
- TBC1D15 (TBC1 domain family member 15)
- TOP2A (DNA topoisomerase II alpha)
- TPR (translocated promoter region, nuclear basket protein)
- TRIM28 (tripartite motif containing 28)
- TRIP13 (thyroid hormone receptor interactor 13)
- TUBA1C (tubulin alpha 1c)
- TUBB (tubulin beta class I)
- TUBB2B (tubulin beta 2B class IIb)
- TUBB3 (tubulin beta 3 class III)
- TUBB4B (tubulin beta 4B class IVb)
- U2AF1 (U2 small nuclear RNA auxiliary factor 1)
- U2AF2 (U2 small nuclear RNA auxiliary factor 2)
- UBA52 (ubiquitin A-52 residue ribosomal protein fusion product 1)
- VIM (vimentin)
- WIZ (WIZ zinc finger)
- WWC1 (WW and C2 domain containing 1)
- XRCC6 (X-ray repair cross complementing 6)
- ZBTB21 (zinc finger and BTB domain containing 21)
- ZBTB24 (zinc finger and BTB domain containing 24)
